Organism: Homo sapiens
Source: Enrichr library Rummagene signatures
Set type: gene sets mined from supplementary tables of open-access papers
Resource: https://rummagene.com/

Labelled up (377):
ARHGEF26 H2AC12 H1-3 TIPIN FEN1 TFPI2 MCM7 CDCA7 PITPNC1 CENPU ORC1 CDC7 PUM3 H2AC8 MANEAL FMNL2 STRIP2 SKA3 ST8SIA4 TLL1 TBC1D9 FYN LTBP1 PIGW WDR76
E2F2 CCNE2 PSMC3IP SMAD6 CHAF1A DIAPH3 LIG1 PHLDB2 MMD CCDC169 CDK1 ARL6IP6 SNED1 HPDL SLC16A9 NRIP1 TMEM51 ARL4C KLHL23 LEF1 EEF1E1 POLA1 SFN MND1 POLE2
MCM4 FLRT2 MCM10 APOBEC3F WDHD1 ASF1B MTFP1 DUSP4 RAD51AP1 CIP2A E2F8 E2F7 FAM171B SLCO4A1 KCNB1 SLC39A10 CHAC2 SPC25 APCDD1 AXIN2 BOC CHAF1B FAM107B RFC4 ZNF551
ERCC6L TEX15 ESCO2 STRA6 MTBP KRTAP9-8 MSH6 ZNRF3 DDIAS DONSON TIMM8A RRS1 CENPW IL11 CLSPN RMI1 GINS1 KRTAP9-7 LHX2 USP37 NOTUM ISLR2 UBE2T CD274 ATP8A2
HOXB2 SHC4 CTHRC1 RAD54L SMAD9 GMNN URB2 SLC25A15 KCNQ5 CLDN11 MAMDC2 RMI2 B3GNT2 HNF4G TMEM64 DSCC1 PRIM1 AKAP12 RNF182 KRTAP9-3 MTUS1 EPGN LCMT2 TFAP4 MYO19
STEAP1B CENPQ ZCCHC12 FAM221A MCM3 CDK2 RAD18 ZCCHC18 ASAP1 LYPLA1 ANKRD1 CGAS MAP2 IGFL3 MET RUNX3 ERI1 MCMBP GGCT IGFL4 CHST11 KRT23 LMNB1 CDCA7L SBSPON
BLM ZMYND19 CAMK1D TRAIP H2AC4 MAFB SYTL5 PCNA ORC6 CDC45 KRTAP9-4 SCG2 MRM1 NOG KLHL4 MCM5 MNS1 POLQ SCARA3 EVA1C MSX2 ATAD5 GJB2 PCSK6 EXOSC8
ID2 H2BC26 RAD51 HOXA2 PUS7 SLC25A19 CCDC138 SMURF2 RPP25 GINS4 GLIS3 ITGB3BP FANCM PKMYT1 KIF15 CCDC181 ANKRD7 TOMM40 MFHAS1 FANCI MSH2 APOBEC3D CHRNA5 GRPR PCLAF
DTL POLD3 MGAT5 SLC27A2 CCNE1 AEN BRCA1 MFSD2A NR2C2AP WIF1 LOXL3 LYAR CYP24A1 HAUS6 PTGER2 SLF1 KLHL2 KIF24 BTG3 ABCE1 NKD1 ACYP1 PARD6G ZNF136 SEMA3A
HR EIF1AX HELLS SUV39H2 PLK4 ID3 ZNF880 MCM2 RNF43 CH25H MSI1 BRCA2 IGFL2 TTPA PAPPA PSTPIP2 RIBC2 PRRX1 SPICE1 ATAD2 ZGRF1 BMP7 EPOP CNKSR2 ZNF239
BEND3 EME1 EFNB2 CENPK ZNF367 FERMT1 XRCC2 NAF1 KLHL42 RFC3 DLX3 PAX6 MALT1 NUP35 GPN3 PLCG2 PPAN GINS2 KHK RAP2B PRIMPOL ROR1 LPAR1 XKRX KRTAP9-2
KRTAP9-9 NT5DC3 CDT1 MTCL1 XPOT IRX1 FOSL1 MCM6 PRIM2 BRIP1 CTPS1 PARM1 DCK ETV4 HHIP EIF1AY MASTL CEP152 MELK PMAIP1 CCND1 ACTBL2 SASS6 NCAPH HAUS8
RGS4 ADAMTS14 APOBEC3G PGBD5 KRTAP9-6 STEAP2 NCAPD3 PLCB1 FRMD5 ZNF704 RAD54B DDX21 DNA2 SKA1 AADAT CHEK2 BRI3BP FIGNL1 LBH POLA2 ADGRA3 FAXC CLDN10 FANCA BMP4
NOC3L RRM2 PODXL2 GADD45G E2F3 EXO1 STEAP1 CENPH KRTAP3-1 MYB APOBEC3H GJB6 CHEK1 CENPL MTFR2 CDC25A MAN1A1 TRIP13 KNTC1 PPAN-P2RY11 GPR137C DDIT4L E2F1 UHRF1 AUNIP
NR2F1 CDC6 MMS22L DLX5 MPHOSPH6 TMEM201 LIF SH3RF2 FANCB ADGRL3 RRP15 VRK1 CUZD1 ZNF703 ADAMTS18 SLC39A8 METTL21A IRS1 MKKS HAS2 MEDAG APOBEC3B RAPGEF4 MRE11 SNTB1
TFRC KRABD5

Gene list: PMC4388387-pone.0122333.s001.xls-HCC38 WTG Up 12h-Unnamed 1
Study: PMC4388387
